vitamin transmembrane transporter activity
Drosophila melanogaster, Gene Ontology annotations

Enables the transfer of a vitamin from one side of a membrane to the other.

Identifier: GO:0090482
Parent terms: is a transmembrane transporter activity
Child terms with annotated genes: thiamine transmembrane transporter activity (4); riboflavin transmembrane transporter activity (2); dehydroascorbic acid transmembrane transporter activity (1)
Aspect: molecular function
Evidence codes: IEA electronic annotation

Genes annotated directly (3):
- CG14694 (uncharacterized protein): enables, IEA
- CG17036 (uncharacterized protein): enables, IEA
- CG6574 (uncharacterized protein): enables, IEA

Further genes annotated to more specific terms (5):
nebu, Rift, Tpc2, w, Tpc1
